Organism: Drosophila melanogaster
Source: FlyEnrichr library GO Cellular Component 2018
Set type: genes annotated to a Gene Ontology cellular component

Genes (62):
- mRpL17 (mitochondrial ribosomal protein L17)
- Surf6 (Surfeit 6)
- RpL28 (Ribosomal protein L28)
- RpL35 (Ribosomal protein L35)
- RpL40 (Ribosomal protein L40)
- RpL24 (Ribosomal protein L24)
- CG6769 (uncharacterized protein)
- RpL31 (Ribosomal protein L31)
- RpL38 (Ribosomal protein L38)
- RpL30 (Ribosomal protein L30)
- RpL18A (Ribosomal protein L18A)
- RpL29 (Ribosomal protein L29)
- RpL10 (Ribosomal protein L10)
- mRpL1 (mitochondrial ribosomal protein L1)
- RpL37-1 (Ribosomal protein L37-1)
- RpL37A (Ribosomal protein L37A)
- RpL23 (Ribosomal protein L23)
- CG13096 (uncharacterized protein)
- RpL17 (Ribosomal protein L17)
- RpL37-2 (Ribosomal protein L37-2)
- RpL27 (Ribosomal protein L27)
- RpLP0 (Ribosomal protein LP0)
- RpL13A (Ribosomal protein L13A)
- RpL22-like (Ribosomal protein L22-like)
- RpL8 (Ribosomal protein L8)
- RpLP1 (Ribosomal protein LP1)
- RpL27A (Ribosomal protein L27A)
- RpL12 (Ribosomal protein L12)
- RpL7 (Ribosomal protein L7)
- RpL36A (Ribosomal protein L36A)
- RpL26 (Ribosomal protein L26)
- RpL34b (Ribosomal protein L34b)
- RpL34a (Ribosomal protein L34a)
- RpL10Ab (Ribosomal protein L10Ab)
- RpL41 (Ribosomal protein L41)
- RpL21 (Ribosomal protein L21)
- RpLP0-like (Ribosomal protein LP0-like)
- RpL19 (Ribosomal protein L19)
- RpL4 (Ribosomal protein L4)
- RpL39 (Ribosomal protein L39)
- RpL18 (Ribosomal protein L18)
- RpL32 (Ribosomal protein L32)
- RpL7-like (Ribosomal protein L7-like)
- RpL22 (Ribosomal protein L22)
- RpL5 (Ribosomal protein L5)
- mRpL10 (mitochondrial ribosomal protein L10)
- RpL13 (Ribosomal protein L13)
- hoip (hoi-polloi)
- RpL15 (Ribosomal protein L15)
- RpL23A (Ribosomal protein L23A)
- RpL9 (Ribosomal protein L9)
- RpL6 (Ribosomal protein L6)
- RpL11 (Ribosomal protein L11)
- RpL35A (Ribosomal protein L35A)
- RpL10Aa (Ribosomal protein L10Aa)
- RpL7A (Ribosomal protein L7A)
- RpL3 (Ribosomal protein L3)
- RpL14 (Ribosomal protein L14)
- RpLP2 (Ribosomal protein LP2)
- NHP2 (NHP2)
- RpL36 (Ribosomal protein L36)
- RpL24-like (Ribosomal protein L24-like)

Gene set: large ribosomal subunit (GO:0015934)
